Organism: Rattus norvegicus
Source: miEAA, miRWalk GO mature

microRNAs (1):
- rno-miR-24-3p

microRNA set: GO0000077 dna damage checkpoint
